Disease: Martinez-Frias syndrome
Species: Homo sapiens
Database: GenCC gene-disease validity submissions
Identifier: MONDO:0011042

Genes (1):
- RFX6 (regulatory factor X6): definitive (autosomal recessive, G2P) PMID:15592663 PMID:18512226
